Organism: Homo sapiens
Source: Harmonizome dataset TargetScan Predicted Nonconserved microRNA Targets
Set type: microRNA
Association: target gene-microRNA associations predicted using nonconserved miRNA seed sequences
Measurement: association by computational motif search

Genes (585):
SRPX, PCMTD2, SPATA31A5, TATDN3, ZNF250, ZNF479, USP28, CCN1, GSAP, DNAH7, PDZD9, ERO1A, SPATA31A3, SMYD3, TRMT10A, HGC6.3, VCF2, SPATA31A1, AMTN, MALT1, ZFP2, TMEM236, SPATA31A7, IFIT1, MKX,
DRC3, MAP3K15, SERTM1, GUCA1C, USH1G, OR56A1, SMYD1, ZFP28, MAGEB4, SPATA31A6, KRTAP19-6, EED, ORC4, PRKCD, GOLGA6C, LRRN2, ZBTB11, RAB41, TDRD10, PA2G4, MS4A1, MICU3, CD1D, ZNF133, ZNF605,
PPP1R8, KCNH5, NFYB, MSTO1, ZNF181, ZNF195, OTUD6B, GOLGA8B, GOLGA8A, ZNF560, ARHGAP18, FRY, CCDC51, ESYT2, MS4A3, WDR12, ANHX, GATA2, GEM, FAM221B, ZNF584, YME1L1, NTRK3, NXT1, TMEM248,
SPICE1, IGFL2, RXFP3, ALS2, DENND5B, ADAMTS5, EIF5B, CSPG4, CDKN1B, ZNF189, GOLGA5, LOC100506422, ZNF266, ZNF776, MAP3K14, GXYLT1, RDH10, PUM2, SPRYD7, MYPN, ABLIM2, CREG1, BEND2, PUS7, YBEY,
METTL9, DDX6, NHLRC2, EEF1A1, DDX43, ELOVL5, RLIG1, DHX36, SLC5A5, RIPPLY1, PPP1R3D, ITK, MFF, KCNA4, TRAF6, GPX8, CCL25, ZBTB38, LPIN3, KCNJ1, ZW10, SHPRH, TNFSF11, ST6GALNAC2, SCN7A,
PLEKHA7, BAIAP2, KDM2B, MDGA2, SMARCA5, ZNF677, ZNF780B, SLCO1A2, ASCC3, YIPF5, ITGA4, TM4SF20, SYBU, CHRDL1, TXLNG, PPM1B, TMEM178A, POFUT1, PRPH2, SMIM3, RNF148, RAB21, PRAMEF2, LAMP2, DBNL,
EXOSC6, GIT2, H2BC18, SP100, SUFU, NBPF4, HS3ST5, ZNF451, PRAMEF1, MAGT1, TTC14, IGFBP3, NEIL2, CENPA, DNMBP, SYNPO2, PHLDB2, ST3GAL4, SLC38A9, MOB2, SLC35A3, SATB1, UNC119, LOC400736, SAMSN1,
ZNF302, GRAMD1C, TRANK1, SMAP1, ZNF37A, LRRC2, ABT1, PRAMEF14, ZNF33A, IFT70B, ERICH4, EPCIP, GRIP1, AMACR, MMACHC, ARHGAP32, GALNT15, TBC1D9, TMSB15A, ALDOB, TMSB15B, C1orf21, ARHGAP11A, TOMM70, ATP6V1A,
PRG4, TTL, PHF20L1, MCF2L, ZBTB6, ISCA1, CARD18, PGCKA1, ZNF491, MARVELD2, HEPHL1, ZNF483, MTFMT, THOC5, TIAM1, RNF6, TMEM117, ZFX, TNRC6A, TPK1, BPNT1, PNPO, CRACD, DNAH14, UBL3,
TAF7, BHMT, DCTN4, SPRYD4, TP53BP2, PIGX, CRYBG1, VBP1, CDKAL1, DYNAP, FAM218A, ZNF92, LPAR4, PSG1, ZNF638, SLC22A15, CHRNA7, GPC2, LSM8, EPHA4, SULT1E1, PCGF6, BRPF3, PTCHD4, NEK4,
ING4, IL18R1, GNS, RNF19B, ZNF766, LCN10, TNFRSF19, ZNF569, ALDH1B1, EPHA7, GPLD1, ZNF705A, TMEM250, BPGM, SLC16A1, SYS1, IFT81, DUOX2, MARCHF3, PCDHB3, LEPROT, GBP5, PTAFR, TPST2, GLOD4,
NBPF14, PKHD1, CCDC25, MAP3K21, GABRR1, MAGEC2, HLA-E, SFR1, RRN3, MAL2, MAB21L1, ZBTB41, MFAP3L, GNG4, RNF13, WDR7, IL12RB1, P2RY8, WFDC8, CELF1, PPIP5K1, UGT8, SLC20A2, E4F1, TBX18,
IL6R, ABRAXAS2, CYBRD1, DNAJB5, VGLL2, HES1, ADGRF1, UCHL5, ZNF705D, HSPA12A, POU2F3, ANKDD1A, YPEL5, PRNP, EIF4E, DMXL1, AKTIP, CD3G, CLEC10A, RASAL1, HIF3A, NHS, CRCP, CDC14A, CDC25A,
NUDCD1, RFX3, ZXDC, POT1, HARS2, FAM117A, ZNF208, EPB41L1, CYP4F3, NEU3, ZNF69, ADRA1A, KCNS2, ATPSCKMT, VCPIP1, ADGRB3, PPHLN1, ABI3BP, DDX19A, GTPBP3, DDX19B, RBM48, FBXO44, ABCB5, RFTN2,
CHEK1, WNT2B, GID8, BMS1, PFKFB3, BAG4, RAB3GAP1, MILR1, LURAP1, LRTOMT, CHST6, CASP8, GLB1L3, ZDHHC9, GBP6, B4GALT6, LRRC3, ZNF624, PMAIP1, ZNF850, WBP11, TAS2R20, RFT1, RPS20, RTCA,
NOTCH2, C15orf40, PTPRJ, ZNF596, GTF2IRD2, TTC21B, CTSO, PPID, ZNF219, LRP6, BRIP1, AP5M1, UAP1L1, STARD4, PEX13, HLA-DPA1, SHOX, TPM3, WBP2NL, OXTR, NWD2, KIAA1549, ZBTB33, TMED10, ADAMTSL5,
JAM3, FCAR, CA12, TWIST1, SEC22A, FRMD8, FBXO31, GFOD1, CEP44, ZNF678, DSC2, TP53, GINS1, GTF2E1, ZNF528, GTF2IRD2B, MEGF9, SIGLEC14, EEF2K, MBOAT1, FAM111A, SNX20, ZNF639, CCDC93, TPM1,
UGDH, NBPF3, B3GNT5, HEPH, PUDP, POLR2J3, FYCO1, ARHGAP42, ZNF829, SNX9, CRIPTO, ALDH9A1, TMEM254, SLC35E1, KRT38, ADA2, ZC3HAV1L, ZNF43, VPS13C, CRPPA, PFAS, SRD5A1, UPK3BL1, ZNF709, CLVS1,
FGD2, FAM199X, ZNF234, SHE, TRIM16L, SNCA, F9, COMMD9, PATE2, ZBTB3, GFRAL, WDHD1, MRPS27, SOCS4, TRIM16, NRCAM, RNF207, FAM204A, PLGLB1, SIGLEC11, TSPAN31, CASP10, CCDC120, SLC68A1, ZKSCAN7,
PLGLB2, MCPH1, SLFN5, PEX12, GAPVD1, GLRX3, MED22, SLC39A6, TCTN2, ADAMTS4, ZNF552, SLC30A7, SP140L, EFCAB5, RAB14, ADGRG4, ERCC1, ACBD4, CRIM1, COL21A1, SEPTIN6, DTX3L, WDR37, ABCA13, LOC100506688,
NDUFV3, ZNF506, ZNF287, EFHC1, PAQR5, TCAF1, DAND5, BTBD6, CRISP3, USP1, IFNAR2, ARRB1, KCNS1, FDXACB1, DCDC1, RALB, DENND2C, JADE1, CYP2C9, PLIN3, TRIM32, EEA1, MS4A10, ANKRD20A1, ANKRD20A4P,
TMEM217, SLC19A4P, GDAP1, COBLL1, ANKRD20A3P, ANKRD20A2P, LINC03042, HK2, ZDHHC21, RTN4IP1, CCDC71L, NDRG3, SCD5, CTF1, LDHAL6A, ZNF778, BCCIP, GDF11, LRRC47, FBXO45, SUPT7L, THEM4, VPS37B, AFMID, RBM34,
SYNJ2BP-COX16, ZSWIM7, ITPKB, NUDT19, COX16, ARSD, MAP7D3, FAM227A, ASB16, CYBB, PPT2, MYCT1, APBB2, TMEM18, CD109, PRND, CEBPG, H6PD, PIGW, ZFP64, ALG10B, EPB41L4A, ZNF793, SPIRE1, SLC15A1,
TMPRSS3, NT5DC1, LILRB4, ZNF253, C1orf210, IMPA1, ALG10, DNAAF11, PEAK3, TMPRSS11A

Set: hsa-miR-4684-5p
Link: http://www.targetscan.org/cgi-bin/targetscan/vert_70/targetscan.cgi?mirg=hsa-miR-4684-5p
